microRNA set: SLFN12L
Species: Homo sapiens
Database: miEAA, miRTarBase mature

microRNAs (100):
- hsa-miR-1200
- hsa-miR-1207-5p
- hsa-miR-1273h-5p
- hsa-miR-1286
- hsa-miR-1288-3p
- hsa-miR-149-3p
- hsa-miR-153-5p
- hsa-miR-1827
- hsa-miR-1910-3p
- hsa-miR-219b-3p
- hsa-miR-2467-3p
- hsa-miR-302f
- hsa-miR-30b-3p
- hsa-miR-30c-1-3p
- hsa-miR-30c-2-3p
- hsa-miR-3122
- hsa-miR-3149
- hsa-miR-3169
- hsa-miR-3174
- hsa-miR-3190-5p
- hsa-miR-335-3p
- hsa-miR-338-3p
- hsa-miR-3612
- hsa-miR-3672
- hsa-miR-3689a-3p
- hsa-miR-3689b-3p
- hsa-miR-3689c
- hsa-miR-3713
- hsa-miR-377-5p
- hsa-miR-381-3p
- hsa-miR-383-3p
- hsa-miR-3913-5p
- hsa-miR-3926
- hsa-miR-3929
- hsa-miR-3940-5p
- hsa-miR-4257
- hsa-miR-4324
- hsa-miR-4329
- hsa-miR-433-5p
- hsa-miR-4478
- hsa-miR-4504
- hsa-miR-4507
- hsa-miR-450a-1-3p
- hsa-miR-4530
- hsa-miR-455-3p
- hsa-miR-4649-3p
- hsa-miR-4695-5p
- hsa-miR-4720-3p
- hsa-miR-4728-5p
- hsa-miR-4763-3p
- hsa-miR-4785
- hsa-miR-4793-3p
- hsa-miR-4793-5p
- hsa-miR-4804-3p
- hsa-miR-485-5p
- hsa-miR-501-5p
- hsa-miR-507
- hsa-miR-508-5p
- hsa-miR-5196-3p
- hsa-miR-544b
- hsa-miR-548s
- hsa-miR-557
- hsa-miR-5589-3p
- hsa-miR-598-5p
- hsa-miR-6072
- hsa-miR-6086
- hsa-miR-616-3p
- hsa-miR-627-3p
- hsa-miR-628-5p
- hsa-miR-6499-3p
- hsa-miR-650
- hsa-miR-6511a-5p
- hsa-miR-6512-3p
- hsa-miR-6513-5p
- hsa-miR-6516-5p
- hsa-miR-665
- hsa-miR-6720-5p
- hsa-miR-6771-3p
- hsa-miR-6779-5p
- hsa-miR-6780a-5p
- hsa-miR-6785-5p
- hsa-miR-6788-5p
- hsa-miR-6799-5p
- hsa-miR-6808-5p
- hsa-miR-6839-3p
- hsa-miR-6840-3p
- hsa-miR-6849-3p
- hsa-miR-6864-3p
- hsa-miR-6883-5p
- hsa-miR-6884-5p
- hsa-miR-6891-3p
- hsa-miR-6893-5p
- hsa-miR-7106-5p
- hsa-miR-7160-5p
- hsa-miR-766-3p
- hsa-miR-7703
- hsa-miR-7976
- hsa-miR-873-3p
- hsa-miR-887-5p
- hsa-miR-940
